# chr1 22084264 22150266

Organism: Arabidopsis thaliana
Source: miEAA, miRBase Cluster precursor

microRNAs (5):
ath-MIR426, ath-MIR5647, ath-MIR774a, ath-MIR774b, ath-MIR859
